Organism: Homo sapiens
Source: Harmonizome dataset Biocarta Pathways
Set type: pathway
Association: protein-pathway associations from curated pathways
Measurement: association by literature curation

Genes (39):
AKT1 AXIN1 BTRC CCND1 CD14 CHUK CSNK2A1 CTNNB1 DKK1 DKK2 DVL1 EHHADH EIF2AK2 FRAT1 FZD1 GJA1 GSK3B IKBKB IKBKG IRAK1 KREMEN2 LEF1 LRP6 LY96 MYD88
NFKBIA NKD1 NKD2 PDPK1 PIK3CA PIK3R1 PPP2R5D PROC RELA TIRAP TLR4 TOLLIP WIF1 WNT1

Gene set: inactivation of gsk3 by akt causes accumulation of b-catenin in alveolar macrophages
Link: http://cgap.nci.nih.gov/Pathways/BioCarta/h_gsk3Pathway
